HP_ABNORMAL_PERIVENTRICULAR_WHITE_MATTER_MORPHOLOGY
Homo sapiens, MSigDB 2026.2.Hs, Human Phenotype Ontology

Abnormal periventricular white matter morphology. A structural abnormality of the myelinated axons (white matter) located near the cerebral ventricles. []

Exact source: HP:0002518

Members (154):
PDHX DPM3 ABCC9 ARSA SON ERCC3 NEUROD2 CNBP TET3 RNU4-2 MPV17 TRMT1 FA2H CLCN4 FBXL4 PAK1 CNTNAP2 POMT2 SHANK3 ODC1 DBR1 USP7 MMACHC FCSK HK1
FBXO22 AFG2B NSD2 CA2 KICS2 PSAP DLL4 NOTCH1 AP4E1 MTHFR UQCC3 ERCC2 FKRP MORC2 RAC1 STRADA MPLKIP HIKESHI ARID2 SNAPIN CNKSR2 ZFX SPG11 FGFRL1 GALC
GMPPB CTBP1 SPG21 CYP27A1 LYRM7 FAM177A1 KCNN2 OCRL PRR12 UBA1 OPA1 AARS2 GM2A TARS1 TREX1 PDHA1 TSEN54 GFAP IKBKG CDC42 ATP13A2 LIPT2 RPL10 AMPD2 UNC13A
PPFIBP1 NRCAM KDM5A FARSA NOTCH3 LETM1 TBCK CDK13 AHDC1 SEPSECS RTTN PRORP AP4S1 AP4M1 OTX2 ACTL6B SUGCT PLAA POMT1 DOCK6 MED16 DEGS1 PUF60 AP5Z1 LONP1
SELENOI STXBP1 SUMF1 MAU2 AARS1 CPLX1 TPRKB NRROS LMX1B ACTA2 PC LARGE1 IBA57 ISCA2 SSR4 AP4B1 DPM2 CLPB VPS11 MEF2C BRF1 RNU5B-1 ARHGAP31 EDEM3 WARS2
GTF2E2 PDHB CARS1 RNF113A DDHD2 ATXN7L3 ACP5 TRPM3 DNM1L CTCF ABHD16A TMEM222 RFWD3 RBPJ ASL ALDH18A1 SCO2 ABCD1 SPOUT1 GNB2 PTPMT1 ESAM PPIB RAB3GAP2 COL4A1
NDUFC2 LAMA1 EOGT GTF2H5
